Organism: Homo sapiens
Source: GTRD 20.06 (part 3 of 6)
Method: at least one ChIP-seq meta-cluster of the factor in the promoter, -1000 to +100 bp from the transcription start site

Bound genes, continued:
CBLL1, SCAT8, ERG28, ENSG00000177173, ENSG00000277583, ARRDC3-AS1, LOC284788, AC022634.2, ENSG00000283635, RWDD1, PPP2CA, COX6CP13, MAP3K19, EHD4, AC008507.2, TUBA3D, RNU6-481P, STX7, MYO18A, GATAD2B, NUP58, EPHX4, IGLV2-8, AC104123.1, CLU,
Z99572.1, CDC23, AL096803.4, OR4C46, LACTB2, OXA1L-DT, LOC100130268, ELF5, MTTP, ENSG00000269476, CHD3, ATP2C2, INKA2, HACD2, BDH2, AC091965.1, SFXN3, ENSG00000237879, KLK15, SAMSN1, LNX1, FRMPD2, AC027807.2, POU1F1, PLEKHG7,
ITGA3, ZNF892, ASB15, RN7SL184P, EFCAB6-DT, RPL6P21, ARL14, ZNF749, ZNG1E, LOC105274304, NIPA2P1, LINC01915, DPF2, SNORA70H, DST, GUCY1A1, PRCP, ENKUR, ENSG00000224157, DNASE1L3, ZFPM2, AC006148.1, PBOV1, C2CD2L, RMP24,
RNU1-8P, CDKN2D, AC005523.1, CCDC32, BORA, CFAP107, SEPTIN7, ENSG00000246283, ENSG00000279123, VAMP1, ATP6AP1-DT, PDRG1, HLA-DRA, RPL23AP79, MPHOSPH10P1, CLDND1-AS1, MIR578, VSIG10, ZNF616, SLC4A11, SNORD48, CLPTM1, SDE2, ENSG00000248528, HOXA11-AS,
RNVU1-34, SPMIP11, COMMD6, TPI1, CXCL12, DHDDS, PABPC4L, COA6-AS1, ENSG00000242119, DDAH2, ZNF582-DT, TRPC6P7, RPL10P4, COP1, SLC35F4, CBX5, RGS9BP, LINC00629, ENSG00000223401, RN7SL784P, JPT2, MPP2, DDX55, DESI2, CPQ,
ENSG00000249209, ZNF184, PCOTH, HEPACAM2, ZNF552, RNU6-83P, TXK, OR55B1P, RHOB, LAMB1, ENSG00000279173, PHTF1, ENSG00000279305, ZNF677, ENSG00000266416, AC024451.4, SSBP3, ENSG00000225416, SPNS1, GPATCH2, ENSG00000257043, RAET1E, ZBTB4, MON1B, PPP3CC,
FCF1P4, CAPN14, SYNRG, FAAP20, NADK2, ZNF140, CDK9, RPL19, EVC2, MTOR, PRPF3, USP11, ZNF569, ZNF888, BUD31, AL050403.2, NFAT5, ENSG00000280320, ERH, ENSG00000267477, ENSG00000255790, LOC105371597, SLC2A6, IRAK4, CLCN7,
RPS16, H2AC20, HMGN4, PCLAF, ZSWIM8, RAB33B, RPEP5, TLE4, ENSG00000235494, PACS1, PGBD4, GATB, AC008250.2, ADD1, SLC12A9, EXOSC6, DENR, ARHGEF26-AS1, AC005696.1, NFKBIA, RN7SL58P, DCTN5, CNOT10, MIR3124, NMNAT3,
LINC01641, GCH1, SPATA17, MRGPRX13P, MDGA1, AL034374.1, AC103591.3, CADM1, SEC62, NFIB, SRSF11, TTC41P, HOXB7, SLC2A13P1, CYP7A1, VBP1, LIMD1, P3H2, ENSG00000229345, ASB18, C17orf114, ATF7IP, RPL36A-HNRNPH2, GBP1, GADL1,
CA5BP1, RABGAP1, ENSG00000234590, RNU7-1, RPL32P3, ACAT2, ZNF334, ENSG00000226756, EIF3D, ATP6AP1, HPRT1, MT-TM, ATG10, LCMT2, CLGN, ENSG00000255864, FCRL4, CKMT2-AS1, TBC1D2B, Z98884.1, TMEM231, ENSG00000272662, ZNF44, H2AZ1, DTD2,
C7orf78, HAL, SALL4P4, H2BC6, CRAMP1, APPL2, AC017048.3, PEX2, STATH, SPRY3, UBXN4, C6orf47, EPB41L4A, MEF2C-AS1, PCMT1, RIMKLB, SLF1, CMTR1, POLD2, LOC100652758, LOC105379340, ENSG00000233711, LINC02321, ENSG00000239944, RNF5,
ENSG00000218274, ENSG00000279025, HACE1, ENSG00000260233, ZNF862, LINC01252, NDUFA13, LOC102723341, SMPD4, NAV1, WDCP, UXT-AS1, ANAPC4, PRSS22, TTI1, ABALON, MORF4L1, SPOCK1, LOC105374235, STARD3NL, FMC1-LUC7L2, ARL1, HNF1A-AS1, LSM5, SLC25A40,
RUFY2, LRATD1, SENP1, RN7SKP37, AC025187.1, ARHGAP15, UFD1-AS1, KRTAP4-3, USP54, ENSG00000248993, ENSG00000276680, COX6C, TOR1AIP2, SULF2, ZDHHC24, ALOXE3, ENSG00000236008, AC239800.2, KRTAP27-1, SREK1IP1, LOC100130801, AC004023.1, KCNN3, AL159153.1, ENSG00000228175,
PGAP2, ST7-AS2, LSM14B, RNA5SP353, AC005696.2, COPS3, FAM216A, AL034428.1, LINC03015, ANTXRL, FSIP1, HIVEP1, SERPINE2, PROX2, AL033379.1, DBF4, SNX4, OR10A2, AC117462.1, GMCL1, TNS2, RNFT1, P4HA2, NUP50, H2BC11,
DSCAM-AS1, IGHVIII-67-2, MSMB, RPS6KB2, PAXBP1-AS1, ATP6V1H, ING5, TUBA1B, KDM5D, UBE2V1, ENSG00000213170, SLC36A4, ADPGK-AS1, ZSCAN31, PFN2, ENSG00000225979, SCO2, AP005436.1, AC023137.1, SPART, ZNF350, ENSG00000269811, SHH, ENSG00000267209, FEZF1-AS1,
UBR1, AL450992.1, PLAGL2, FRK, AC010387.1, VNN2, HNRNPL, GNS, CHRAC1, ENSG00000224632, CDC25C, TRMT10C, METTL4, RPL18, ZNF630, SP2, FERRY3, MAEA, TENT2, ENSG00000273106, UNKL, GPA33, PFKM, BHLHE40-AS1, TERF1,
HMGN2, ILRUN, MAU2, ENSG00000279971, ENSG00000248222, LOC124904769, COQ8A, STAG1-DT, PKN2, ABCF2, RTTN, ZEB1-AS1, ZNF268, ENSG00000258829, LIFR-AS1, SPCS3, EMC7, ERMARD, ENSG00000271455, ZNF804B, PRRX1, TRIM33, POLR2J3-UPK3BL2, SIRT4, LOC124900557,
GOLT1B, ENSG00000248867, ACTR2, TOB1-AS1, NUBPL, AMTN, CHRM5, MRPL40, C5orf52, DNAJB6P1, NELFE, TCAIM, EIF4E, GSPT1, ELAPOR1, MT-ND1, GPAT3, PYM1, TSNAXIP1, ENSG00000236172, BTBD10, SLC35D4, TMX1, H2BC4, DOCK4,
AL353803.4, CFAP69, DCP1A, ZDHHC3, PTPRK, MTHFD2P2, AP005432.2, KCNS3, LOC101927143, MRPL27, AL596094.1, ZNF133, SRP72P2, LRRC51, AC020743.1, RNU7-57P, RPS15AP34, ENSG00000237352, CWC27, RNU7-156P, ZFP69B, HNRNPD, NOBOX, STAG2, ENSG00000249572,
HIF1AN, TRIM45, RAF1, LINC01229, GCC2, ENSG00000279022, GRID2, USP5, FMOD, DAZAP2, ONECUT2, AL049539.1, GPR63, MEF2D, RNA5SP442, LINC00857, LENG8, ZDHHC14, LINC02293, ZNF84-DT, RNU6-129P, ENSG00000180071, LINC00106, SPAST, ENSG00000228144,
AL590408.1, LINC01941, RBMS3, ENSG00000219163, AL034548.1, LINC00667, HMGCL, CSMD3, NAT1, METTL25B, BPNT2, DNAJC16, PSMC3, GMPPB, MIR4733HG, PPM1D, ENSG00000279650, ENSG00000260493, ENSG00000282988, TBX19, ANKRD19P, SLC4A2, LAMA4, STX3, KDM7A,
WBP1, PCBD1, ENSG00000279002, RITA1, PKP4-AS1, UGT2B28, RPL34P26, LINC01919, NOAZFP, ENSG00000224614, CEP192P1, NEU1, EDEM2, BEX4, LINC01126, ENSG00000279311, ABCG1, OR52B1P, AC087239.1, FOXO1, RNF10, ENSG00000277108, AL355472.3, AC022364.1, ZFAND6,
LOC105377261, STMND1, YIF1A, UGDH, SRXN1, WDR36, LARS1, C10orf88B, ANKRD22, PSORS1C1, CDC40, ENSG00000276667, AL645465.1, HSPA1L, ENSG00000279432, RCCD1, AL024474.2, SNORA33, MAMDC2, DTWD1, AC121757.1, ASCC2, LINC02281, APC, ENSG00000271002,
CACNB1, MYEF2, DHX29, CCNJ, TSLIG3B, MCM7, LEO1, AC022447.2, EGILA, ESCO2, RPL5, SLC3A1, CAMSAP2, MIR1207, IFIT5, TESMIN, KIF5C, ZNF286A, ISY1, TLCD1, TRMT61B, GRK2, ELAVL2, AL512652.1, AL355303.1,
SUGT1P4-STRA6LP-CCDC180, TMEM87A, CDC6, PRKCD, H1-10, ENSG00000279767, SLC29A1, TBC1D14, MSL3P1, ENSG00000254131, MITD1, MECP2, FAR1, TCEAL3, LRP4, TPD52L1, PHKB, ENSG00000255188, PARAIL, TGOLN2, SMARCA2, ZC3H7A, AC106900.1, EFTUD2, ENDOG,
HAT1, SPACA6, MTCH2, DIP2A, C12orf76, MTERF4, LMO2, ENSG00000229944, ADAT2, SERF2, MC4R, CRYGGP, IFT70A, ENSG00000253086, DYNC1LI2, TMEM167A, ZMAT3, JUN, SOD1, MIR4754, GALC, MTCO2P29, TRIAP1, ZNF483, ATAD2B,
ANAPC7, AGGF1, C8orf44, ADAMTS18, IFNA5, SRA1, SYNE1, ENSG00000279419, ENSG00000250600, CCDC152, FIZ1, ZPBP, ENSG00000235469, TBC1D1, RPSAP61, AC009464.1, PCCA, UTP15, LGI1, FMN2, GPM6B, DNAJC5, ENSG00000225078, RANBP2, SPATA18,
MLF2, FASTKD1, AK7, ENSG00000255159, AC022706.1, EEF1A1, CTPS2, ENSG00000260404, LRRFIP2, RNF144A, ANGPT1, MRPL42, ENSG00000281008, GSC, CRYBG1, ENSG00000279016, BARHL1, ENSG00000260165, LINC02739, ENSG00000215800, BAG6, TMF1, TMEM41B, MIR4726, TRAPPC12,
EIF1AD, ENSG00000273433, LINC00968, EIF3F, TMEM47, MOB4, AC005823.1, AL096799.1, ENSG00000261265, ENPP3, TDP2, ENSG00000236713, ITGA11, YIPF5, RRP7BP, ASB8, MIR4259, ENO1, C19orf53, LOC124902079, PGAM1, MIR22HG, PDIA4, CHRNA5, ENSG00000263020,
RBP2, SCAF4, MIR4458HG, HSPA1A, LINC02292, AL391069.3, AAK1, LOC124900824, SLC38A4-AS1, FBF1, ELSPBP1, DPH5-DT, HMGA2, RSPO2, TMEM178A, ENSG00000275017, RAET1L, H3-3A, NREP, GATC, DUSP1, LINC03011, TMPRSS4, CEPT1, ARHGAP29-AS1,
TBC1D10A, INHBA, HOXD9, ENSG00000278901, COPS7B, DZIP1L, ZBTB7B, UBFD1, GPR55, KCNK5, ENSG00000214111, AC015845.2, FTSJ1, CRKL, MCL1, RAI2, SNORD26, AC011352.1, AATF, AC067930.1, SLC2A11, HADH, ENSG00000254583, LOC101927269, LATS2,
ENSG00000277986, IFT56, EDRF1-DT, FOXN3-AS1, EFCAB6, TSGA10, CASP7, ENSG00000265168, MIR4708, LRRC9, TXLNA, LIPT2, ZSCAN25, ENAH, RUBCN, ATG2A, KCTD1, MIR4740, MIR3665, FOXD3-AS1, YES1, ENSG00000248337, YARS1, ALKBH2, ENSG00000234076,
HTR3A, GASK1B-AS1, PLA2G4B, MAP3K6, AVL9, CEP83, SNRPD2, CYGB, ENSG00000179101, DHX35, IMP3, CCDC107, MIR4455, DPY19L4, ENSG00000230373, NIT2, ENTPD6, MTMR14, ZNF491, SEC14L6, AL049594.1, ATP11C, CRISPLD1, RNU4ATAC, CCDC125,
ZNF670, COX14, NMT1, ENSG00000250061, SYS1-DBNDD2, UQCR11, VPS8, THOC5, RHOT1, AC004672.2, LINC03100, WLS, PSTK, GULP1, GARS1, TJP3, YTHDF1P1, NRARP, STRIP2, ENSG00000238153, EIF2B1, ENSG00000280453, C15orf61, MGST2, ENSG00000228432,
RNU6-784P, TRNT1, TRGV9, ZNF148, AC079466.2, MIR9500, ENSG00000255308, SLC7A6OS, COX18, ZNF524, FHIP1A, AC023509.3, AC114803.1, CELP, IRX3, PCF11, CCNT2, TRPM4, RND3, TRBV30, RNU2-61P, BRINP2, FNTB, BNIP3P7, ACOT8,
AC246785.3, ALDH1B1, TYRP1, FEZ2, ENSG00000164053, PDE1A, TNFSF18, CDH17, ARMH4, LOC100533667, ENSG00000237978, REXO5, SPATA1, BCAS2, CCT5, FBXO9, MED1, ENSG00000283234, AC048341.2, EP300, VAV3, ENSG00000259117, AC013549.3, WFDC13, LINC03009,
ENSG00000238073, AC103808.2, RPL37, ENSG00000249494, ITPR1, PIP4K2B, ZRANB3, OCLN, WNK1, ENSG00000269966, Telomerase-vert, PHB1, RAD54B, TRAJ29, ENSG00000217643, CFAP144, RBL2, SIK2, C4orf36, MMP17, GRIK2, RPL5P11, MECR, TADA2B, ENSG00000235159,
SMAP1, MAP2K3, TAS2R2, ENSG00000178457, SPINK5, AQP5, ENSG00000277752, TIMM44, CASP3, PDE8A, RNU6-1144P, NCOA4, AC009137.2, LEF1, ENSG00000259577, ENSG00000255369, MDM4, MICOS10, LBX1-AS1, YARS2, ENSG00000230990, ENSG00000272772, MACIR, UXS1, MRPL17,
RDH10-AS1, ENSG00000227775, LINC01142, MAP2K1, MTCYBP27, ACKR2, PROX1-AS1, ZNF674-AS1, AC133794.1, AC068724.1, NKAIN3, AC074194.1, SNHG20, ZNF426-DT, PDCD6, RPS4XP16, UACA, PKD2, LINC00839, POU3F1, NUP43, LOC124905166, RPS3AP9, ARHGEF33, B4GALT4,
TP53, LINC02872, LOC124901197, LINC00161, RN7SL870P, AC006974.2, SVIL-AS1, MIR4677, SMG6, SNHG12, LINC02445, KIF5B, TRMT1, ENSG00000232185, FBN2, RNASE4, RNU6-9, CCDC163, AP001160.2, CORO2A, KCNE4, TCP11L1, ENSG00000227179, LACTB, MIR5695,
UBN2, RTN4IP1, WDR44, LTBP1, CCT6P3, MAP7, AP003068.1, DNMT1, TRPC6, ENSG00000257355, EPM2A-DT, RNU1-155P, TOMM6, CRNKL1, PDE6A, SLC30A6, ENSG00000283299, DDX59-AS1, ENSG00000282840, TEFM, NHS, DCUN1D3, AC083880.1, NPR1, ZXDB,
ENSG00000249266, RUSC1, ENSG00000254027, SHMT1, DLX2, ENSG00000270766, RNU6-1303P, AL135786.2, LURAP1L-AS1, LRRC37B, AQP5-AS1, GAS2, NBEAL1, RPL35AP18, PODXL, UBE2D2, ZDHHC1P1, SCARNA7, BAHCC1, LIG3, CBFA2T2, REEP3, QRICH1, RNU6-301P, POMP,
ENSG00000215483, PIK3R2, CUL4B, ENSG00000249112, CAPN12, GXYLT1, ELK1, PHRF1, HGF, SRP54, AL109930.1, MTARC1, GADD45G, ENSG00000251186, KIF27, AC009126.1, DPP8, CTDP1, ENSG00000268400, ACTG1, LINC02661, ENSG00000239985, MS4A4A, RNU7-59P, MYOF,
ENSG00000231802, AP005131.2, NUDCD3, HOTAIR, ZC3H7B, IGSF9, REG4, SHROOM1, SIN3A, QPCTL, GLIS3, ENSG00000253660, HCG15, AL138899.1, LINC02851, AL358473.1, PRLR, GPKOW, MIR1972-1, FGD6, TAOK3, POLDIP3, THBS4, ULK1, TMEM161B,
ENSG00000228040, VWA5B2, SUSD5, CCDC91, FLVCR1-DT, NUDT16L1, FDFT1, PCDH1, IVD, CREBRF, AC068831.6, PRAC2, DICER1, ENSG00000229332, ITPKA, FAM193A, ENSG00000224555, HDAC2, TFAP2B, ENSG00000244480, AFP, SNRPD3, PCDHB16, AFTPH, LINC01249,
PIGT, VCPIP1, CIT, PTK2, CDK11A, PPP2R2C, ENSG00000169093, AC131934.1, ATP2B4, LIMCH1, ENSG00000279446, ENSG00000258325, LOC101928893, PMF1-BGLAP, ENSG00000179082, SRSF3, TAF5, ENSG00000283355, AC008269.2, GPX5, LINC01117, CECR3, LINC01585, ZNF615, LOC124904795,
ABCC4, HDGFL2, RPS28, PTPA, RN7SK, PICALM, GABBR1, RPL7AP47, AL034349.1, PPP1R1B, SNAPC1, LTBP3, TRIM24, ELP6, CHST10, HPS5, CNTRL, TNFSF15, WDFY2, KXD1, MBOAT7, MAK16, GATA3, AC073052.2, NUMBL,
LOC101927495, NEDD8, LOC124900367, CREBL2, ASAH1, FPR3, EGR2, AC018511.1, NFE2L2, MALL, ENSG00000237107, SH3BP5L, MARCOL, AC090844.2, ENSG00000230515, FAM91A1, FXYD7, GORAB, AC004870.4, MARS2, IL32, NEK11, GANAB, ZNF532, ENSG00000253784,
RBPJ, ENSG00000261606, SUPT7L, PHB2, LOC100533706, MCU, MIR4536-2, CYP4B1, KISS1R, PCDHGC4, SCAP, MTCYBP44, ENSG00000245552, SLC22A15, PLRG1, TRIM27, SUGCT-AS1, RNU6-969P, ENSG00000235150, ENSG00000196826, AP003498.1, PDK2, CHKA, NUP93-DT, NDUFB4,
LCP2, ENSG00000250620, HOXA10-HOXA9, ZNF425, ENSG00000271013, AL731684.1, ENSG00000224897, ITPKC, CEP112, LOC100508046, ZNF285, TGFB2, UBQLN2, AL691482.3, AC002456.1, CRCP, OLR1, UBXN11, SF3A1, TAF13, LINC01777, REL-DT, RTCA, SRPRB, ZNF326,
ZNF682, RNA5SP67, RNU4-60P, TUBGCP5, MCCC1, SOX8, GPAT2P2, ZSWIM3, ICE2, MT-TS2, BHLHE22, PARP2, FHL2, CCDC138, FRG1CP, PRPF31, RAP1GAP2-AS1, SLC26A7, RBM28, HGS, MBNL1-AS1, RNF186, DNAJC14, LINC02511, PHF23,
DYNC1H1, GON4L, MAPK6, FPGS, AL109811.1, REPIN1-AS1, ELF3, SYN1, MIR5696, TRMT13, APH1B, ADARB1, DEFB132, ACAA2, AC090181.2, ACSL4, GRIP1, ZNF624, VWDE, ENSG00000259217, Z98752.4, CDHR3, DLG3, SMARCB1, RPS11,
EID2B, DLG2, SNAP29, ENSG00000254762, AL589843.1, TIGAR, ANAPC13, ABHD3, SLC35A3, LITAF, MYO9B, PUS7L, AC023302.1, TNIK, GDF5, GRTP1, MRPL53, TTC28-AS1, FAM66C, AQP4, SLC2A1, PPP1R11, RPL6, PLGRKT, JAKMIP2,
ENSG00000214581, LOC124900179, OXA1L, ENSG00000281608, ENSG00000271714, DUSP16, SYP, ZNF174, CDC42EP4, CNOT11, RPS4X, ZKSCAN5, SEC11C, ENSG00000279524, ZIC2, TBC1D9B, PDK4, TBC1D30, FKBP14, GLO1, H2AC6, CCR5, OAS3, MIR5089, LOC124903956,
POC1A, HIF1A, CHCHD7, RPL37P11, GADD45B, MT-TE, SNX24, CAPRIN1, PAGR1, BMPER, TPP1, CENPT, SHOC2, ENSG00000216621, RBSN, SIAE, ENSG00000283236, GRHL1, CLIC1, ENSG00000228291, SEMA6B, ENSG00000264057, FBXO8, FAM107B, TUBB4BP1,
ENSG00000226396, TRGC1, NPNT, PDCD2L, PALLD, ENSG00000273571, CPNE1, RNU6-273P, NFKBIB, LOC124907725, CHPT1, AL161938.1, DBF4B, DUX4L18, PCDHB6, ENSG00000200488, NUP160, TDRD3, COPS6, FBXL2, TPRA1, TEX2, MNS1, ENSG00000264714, PLB1,
STING1, MIR3185, ENSG00000259848, SPRYD4, MSX2, ACCS, ADCY3, MIS18A, NOL12, ZNF837, ENSG00000230022, VPS13B-DT, EIF2AK4, ENSG00000269473, ARL8B, SNX19, ENSG00000250910, ENSG00000228804, ACBD4, SRBD1, ZNF618, CBR3-AS1, AC097641.2, COA1, RN7SL774P,
BHLHE40, ZBTB7C, LSM14A, LOC644169, HNRNPR, TECTB, PPM1F, TRAPPC11, NTRK3, ABCC12, ENSG00000254976, TSSC4, ZRSR2, LRP2BP, EPHB1, TERC, SAMM50, PCBP1, SLC25A25, RNU6-1048P, ST20, NUTM2B-AS1, UTP14C, ENSG00000230626, ENSG00000273249,
OTUD3, KPNA4, ENSG00000227008, FDX2, NFKBID, SPACA5, AC007663.3, RUNX1T1, ENSG00000251587, AC104461.1, MAJIN, KBTBD7, MATR3, CPSF6, AIF1L, ODAM, AC005154.4, GPR150, VCPKMT, INPP5E, PIERCE2, NOL8, PEDS1, EXOSC10, PSMB5,
AC008764.5, AC013565.3, LINC02482, LZTR1, SLC38A12, GRAMD2B, FAM174A, MIR4536-1, PRPF40B, ZNHIT6, GTF3C2-AS2, ENSG00000249773, RETREG3, ELOCP24, RRS1-DT, DMRT1, DOLPP1, MIR7155, SLC6A8, HHAT, KIF2C, LOC105369147, SF3B1, ENSG00000259722, SLC38A9,
MRPS18B, SLC18A1, LINC01913, ENSG00000248861, CKAP5, LINC00160, ENSG00000281760, ENSG00000255139, ST6GALNAC5, RPL17, ENSG00000233098, LOC124900175, IPO7, MTND5P30, PMS2P3, ITPA, SCAPER, ENSG00000213526, RABGGTB, ENSG00000267417, SEMA4A, IMP4, ASB9, SLC60A2-DT, PREB,
MAD1L1, ENSG00000254363, IL23A, RBPMS, DDA1, GRPEL2, SEPTIN7P2, ENSG00000270024, DERL1, SNRPD1, TMEM106C, LPIN1, A2ML1, DNAH6, CDCA3, GPC5-AS1, AL049648.1, STK31, C1QTNF7, RNU1-133P, RHEX, RN7SL104P, AC104984.5, MPC2, ENSG00000259317,
PLBD1-AS1, PCCB, IFT172, ENSG00000228043, TMEM59, XPO1, KMT5B, ENSG00000254286, EYA2, HSPA14, POFUT2, LRATD2, SNORD114-18, C8orf34, AC016687.2, PTGFRN, KATNB1, ZNF675, SLC4A1AP, ENSG00000267526, ENSG00000262633, ENSG00000280161, EEF1D, KLRK1, AC006483.2,
ENSG00000256837, KNTC1, PPP6R1, DNAJC19, FERMT3, EIF5B, ANKRD26P4, ENSG00000242960, SDHD, ENSG00000259164, ENSG00000277670, MIR8087, DPYD-AS2, ZBTB33, ENSG00000236569, RNU6-920P, RPL7L1P12, SIN3B, RNF145, ENSG00000230237, ENSG00000100101, MT-ATP6, AL109976.1, AC025857.2, LOC100288208,
ANKRD10, SLC7A7, RLIG1, ZNF233, MIER2, AC025437.5, AP000721.2, ZCCHC7, KCNAB2, MRPL46, ENSG00000279939, KLHL18, AC073333.1, BCL7C, ENSG00000213033, CAPRIN2, AC123912.1, DPYD-AS1, CSMD1, TRPV6, SYNGR2, MRPL55, PEF1, ENSG00000251209, ERCC6L2-AS1,
CLRN3, PCDHGA11, CDK18, ADAR, AC103808.3, GNPAT, PAFAH2, COG3, PCNX4-DT, EIF2AK2, PPRC1, SPPL2A, ENSG00000279845, ENSG00000004866, ADHFE1, ENSG00000279407, DUSP7, USH1C, ENSG00000258739, DHX58, LOC101928053, ATP23, ENSG00000245750, AURKA, ENSG00000227054,
KLHL20, RPS3A, PRAF2, ENSG00000232503, KYNU, ZNF277-AS1, MOCS3, RABL3, DLK2, RN7SL52P, ENSG00000228481, NDUFAF1, POM121, UBE2R2-AS1, LINC02363, LTAP1, PARK7P1, POMGNT2, METTL18, YTHDC2, DNAAF5, MARF1, SNAI2, LINC01634, PTS,
MIR5091, TBC1D16, PDE7A, FAM174B, ATF5, CHD7, CLDN23, STEAP1, KAT7, ENSG00000260000, COMMD4, TMEM242, KIAA0087, CYP2C61P, ENSG00000229539, PLAAT3, AC132825.3, SPRY4, ENSG00000254702, VPS13A, SLC38A6, LOC124905171, PTPRB, AC092745.1, GNAI2,
SLC9A3-OT1, H2AZ2, SCARNA10, AC020922.4, MTND3P10, LOC102723971, SYTL2, ANKHD1, DMKN, AC131235.3, C2, TTC4, IL20, STARD13, ENSG00000254502, WWC1, LMO1, AL356310.1, PRELID1, DCUN1D5, ENSG00000259984, METTL27, STARD3, EML4-AS1, ARPC1A,
ITPKB-IT1, MGAT4A, LINC00536, PATZ1, SPOCK3, YWHAE, MRPL2, AC007036.2, ENSG00000145391, ITGB3BP, CHMP1B2P, NFRKB, MCM3AP, RFFL, SCMH1, MYBPHL, ENSG00000257839, MROH1, POLR3GL, MRPL37, SCFD1, SYT4, TRAK1, TRIM25, PRRT1,
AC233992.3, ATP8A2P2, HEXD, FBXW2, OXR1, C2orf68, B3GALT2, LYRM7, HSD11B1L, DENND2B, CNTNAP5, WDR70, ENSG00000267282, LOC124903031, SHC1, ENSG00000196741, GLRA3, ENSG00000229092, AAGAB, C2orf15, ENSG00000260087, WDR73, ENSG00000260213, C6orf120, AL591686.1,
OASL, HSF1, LINC01250, GPR156, EGF, WASHC2FP, WDR93, ENSG00000278987, AMOT, RAB11FIP3, LINC01960, ENSG00000216721, CRBN, UGT2B26P, ZNF347, ENSG00000256748, ENSG00000257976, PRORP, RNU6-334P, SECISBP2L, C4orf17, SH3BGR, MGAT5, ACOT7, LINC00836,
LINC00174, GOT1, IGBP1P5, MFSD12, ERICH1, P4HA3, ENSG00000229437, CCDC61, CYB5A, PRKAR1A, TBL1X, ENSG00000258381, CSTF2T, RPS13, ARMC1, LRRC31, ENSG00000263585, AL133551.1, CASP4, SLC52A3, HAX1, SLC71A3P, HDAC5, RBX1, ENSG00000275688,
WIPI2, SUGT1P3, MAP3K12, ENSG00000268889, EVC, SCN2A, PTCD1, MEGF10, PCYOX1L, TMPO, AC027682.4, ZCCHC8, ERP27, NIFK-AS1, ENSG00000260057, MAP3K9, RXFP4, DIP2C-AS1, ENSG00000238178, SNORA7A, PEX7, LOC124900556, ENSG00000277469, KLHL32, LPIN2,
LINC01953, SCFD2, ENSG00000264914, DDX60L, ENSG00000221753, RNA5SP150, AC007834.1, SESN3, RNU6-605P, IP6K1, RPS3AP32, ERCC6L, SLC1A1, MAP3K14, ENSG00000255027, TAOK1, STAP2, STARD7, KRIT1, AKR1E2, PKHD1, UTP11, SLC5A9, Z83839.2, RUVBL2,
MRPS35, UPF3A, LNP1, ASIC2, PRKCZ, LCE1B, SLC13A3, ZNF576, GAS5, CNTN2, C9orf43, KAT6B, RAB1B, WNK3, ACP7, SDF2L1, LOC124900438, RPL4, CTPS1, ENSG00000273674, IMPA1, RN7SL815P, VIRMA, ZIM2, AFMID,
IKBKG, LOC388282, DNAJB2, SPTLC2, TMPOP2, MBNL3, GDAP2, RMRP, INO80, LINC02068, AC133552.5, OGT, FKBP9, PICK1, LYSMD3, POGZ, NUPR1, BCL9, AC009133.4, FST, VPS33B, ENSG00000225422, ENSG00000244879, SNORA28, MTUS1-DT,
UQCRC2, JAZF1, ZNF699, HARS1, DGCR6L, PLK1, VTRNA1-2, BLCAP, COX16, ACTG1P25, PHKA2, SEC61G-DT, AC080013.3, RNF170, AL160313.2, PLEKHM3, ERBIN, LINC02205, RBM48, KTN1, ENSG00000271741, RNF121, FNIP2, ENSG00000253631, MIR4258,
ENSG00000260618, HLTF, AZGP1P1, PSEN2, AC005019.2, SCN8A, COG4, PPM1H, SQOR, CDH3-AS1, OAF, TBC1D22A, SGK1, CCDC40, KBTBD11-AS1, FBXO21, ATP6V0A2, SQLE-DT, TANK, MRPL12, HIRA, MLX, CKS1B, FASLG, TSFM,
TBCD, VRK1, ZNF48, MINDY3, RPL13A, ENSG00000232342, ALS2, STAT1, C1D, DGKE, RNU4-59P, AC107884.2, ASNS, UQCC5, BET1, OTOP3, RCN1, PDCD7, SNORD104, NF1P6, PRKCE, CRYZL1, ST7L, MUC15, RAB6C-AS1,
ENSG00000255113, FDXR, GSTM3, AC020656.2, TMEM207, ENSG00000253801, DNAJB1, LOC124904631, AL355112.1, RNU6-862P, ENSG00000243766, DNTTIP1, TSC1, FOXO4, POP1, C2CD5, LNX1-AS2, HARS2, EGFR, RNU4-27P, BRI3BP, AK5, BAK1, CCS, XPO5,
DDX3P2, ENSG00000249245, RPS6KA5, ARLN, AC103993.1, TAF4B, DHX33, TMIGD1, PNPT1, ANO10, MYO1E, AC069542.2, LDLRAD4, ANXA2R, RNF180, NCALD, CASP14, AL589990.1, ENSG00000258896, IGHV3-29, OGG1, ACOT13, FAM217B, RNVU1-27, WDR7,
ENSG00000275645, LOC107985101, MRTFB, CNOT2, TIMMDC1, HAUS7, RNU6-1119P, FAM149DP, ENSG00000257052, ARHGAP5, BNIP3P15, GIHCG, RRP15, RSL24D1, NUDT12, RNA5SP168, LINC02997, SMIM2-AS1, MCF2L2, SNX1, ADAM5, RNU6-1328P, ENSG00000278922, SP5, RHPN2,
GHET1, FIS1, WASF3, ENSG00000272459, RNU6-628P, LRRC40, SENP2, ENSG00000255236, NOP16, RFTN1, LURAP1L, BCL2L14, LINC01337, FSAF1, TPRKB, SEMA6A, CRACDL, PGK1, SELENOP, ENSG00000223745, AL355974.2, AC125611.3, MIR450A1, KRT10, NUAK2,
LOC102723878, ZBTB40, GIT2, EPM2A, UBTD2, BAD, RBM15-AS1, ENSG00000280261, FAM81B, ENSG00000273876, ENSG00000248350, RBM22, HGSNAT, ATP5PB, MCTS2, CUX1, CLPP, P4HA1, TRPC6P5, AC106037.3, ENSG00000226445, ISCA1, TEX14, RN7SKP67, EEF1A1P23,
MIR3143, UBE2E1, LINC01787, WASF1, RNU6-1336P, ENSG00000226856, AC009478.1, BBOX1, HNRNPH2, GNA12, SLTM, MEF2A, INPP5A, LOC100420775, NBAS, NUP35, MAGI2, ENSG00000248911, ENSG00000257332, TBC1D5, DCAF10, TSC22D1, ENSG00000248050, ENSG00000227857, ZKSCAN2,
COL28A1, ARRDC4, RNU7-65P, HISLA, ZNF503, NCK1, CDC14B, ATXN2, SEC24C, AC051619.8, COLGALT1, ELP4, KAT8, HS3ST1, SLC60A2, B4GAT1-DT, SNRNP35, PHF6, ENSG00000233885, LINC02223, PCDHB7, GNRHR2, QRSL1, CD226, C17orf75,
RAB13, ENSG00000280904, RNU6-908P, TTC23, MIR4295, SLC12A2, CROCC, RNU6-1201P, MRGPRX9P, STARD10, KIAA0319, B9D1, RNVU1-19, CDKN2C, ENSG00000183674, RN7SL783P, CYP11A1, AL117378.2, AC036214.2, AMPD3, MXD4, TIAL1, NHEJ1, INPP5K, RPS8,
ENSG00000281311, CTU1, ENSG00000254984, CCNO-DT, MLXIPL, LARGE1, MAD2L1, SLC30A4, NOVA1, CEP164, PSME2P3, FOSB, FERMT1, SFT2D2, AL358472.4, MIR4288, RPL34P18, TMEM229B, APBB3, TAF1B, FAM193B, ACP2, RNF14, PPP2R3C, AC009902.3,
ENSG00000273129, ANXA2, ERAL1, UQCC1, NONO, ENTPD1-AS1, PLD3, LINC02559, ATP6V1FP2, MISFA, UBE2K, DNM1L, PHOSPHO2, SMPD2, GAA, PDIA6, CCDC148, AL132657.2, ENSG00000215110, ENSG00000232624, MGC16275, COX4I1, PTH, CHD2, EMC8,
ENSG00000225746, LMO4, GATAD1, VPS13C, COPS4, ST18-AS3, RNF213-AS1, PARP16, EFHC2, MTMR7, AL355810.1, SLC25A5, BCOR, ENSG00000224063, CAB39, MED7, IPO5, PER2, ULK4, MRPL36, HEATR5A-DT, RNU6-228P, LOC124904242, RPS29, AL445248.1,
TM9SF2, TXN2, PLD1, RAB20, PARP11, TCF4, GRM7-AS3, SLC4A9, DNAJC2, CDC42BPA, ST8SIA1, WWP1-AS1, SULT2A1, RGS17, AC010487.3, HECTD1, SMUG1, ANKIB1, LINC01275, CSNK2B, LINC02593, ENSG00000283403, KRT18P34, CCK, C12orf60,
ENSG00000230192, SPDEF, ZNF547, SZRD1, NRG4, SDCBP2-AS1, GAB2, ASS1P11, MOSPD1, AKTIP, SEZ6, RBM26-AS1, EXOC2, BNIP3P6, KRT35, AC073218.1, LACTBL1, AC084082.1, AC003102.1, ACP6, STX6, YKT6, EWSR1, CDIN1, SLC29A2,
DDX25, GOLT1A, AKAP8, MPLKIP, NEXN-AS1, TTC31, KLK3, CDKN2B-AS1, AC005899.5, NUDT16-DT, RNU6-681P, RNASEH2B, CYSRT1, CCNYL2, LINC03122, AC010327.5, RPL39, TMEM25, RXYLT1, BATF2, TMEM70, ARRB2, SYT8, ENSG00000227486, ENSG00000278888,
ARHGEF9, MFSD6, ENSG00000251003, SYS1, ENSG00000258278, NRP1, RBM47, ADAMTS15, INCENP, RAB28, ENSG00000279450, CRB1, ENSG00000213772, VTN, LINC01140, SP3, ENSG00000227946, CLK4, TIMM17B, SMIM12, IRAK2, HTR1F, CATSPERB, AFF4, LOC105371129,
UNK, CPLANE1, ZNF514, AC023421.2, CCDC86P2, TRIDDENT, TDRD7, AC023394.2, GOLGA4-AS1, GALNT7, ATP1A1-AS1, CEP152, MRFAP1L1, RNU6-836P, PPP1R42, CH25H, KCTD5, ENSG00000250343, AP002358.1, RHOBTB2, ENSG00000234323, H3C11, SLC12A1, PNMA5, LSM1P2,
ENSG00000228504, MRPL15, AC139493.2, RMND1, ENSG00000260430, C3orf49, ILF2, NFATC2IP-AS1, AC009961.1, KDM3A, GPRC5D-AS1, TTC29, ACTN1-DT, ENSG00000248408, FOSL1, DCLRE1A, ADGRE3, RNA5SP440, CCDC192, OSR2, RNU7-18P, SNORA24, ZNF654, ITGB1-DT, TNKS,
FABP12P1, AC008438.2, SAMTOR, SDR9C7, RFX5, TLE2, INTS8, NUDCD2, LRRC77P, AK1, CD163L1, HIBCH, ARL2BPP5, TMEM141, ENSG00000264538, ZNF641, LRGUK, IGF2BP2-AS1, ZNF165, CSKMT, RIOK3, RPS6KA3, KLHL21, ENSG00000243300, COX7A2

Factor: HOXB13 (homeobox B13)
